Organism: Saccharomyces cerevisiae S288C
Source: Alliance of Genome Resources disease annotations
Evidence codes: IEA electronic annotation

Associated genes (3):
- CLD1 (carboxylic ester hydrolase): implicated via orthology, IEA based on ABHD5 (Hsa)
- ECM18 (alpha/beta hydrolase family protein): implicated via orthology, IEA based on ABHD5 (Hsa)
- ICT1 (lysophosphatidic acid acyltransferase ICT1): implicated via orthology, IEA based on ABHD5 (Hsa)

Disease: autosomal recessive congenital ichthyosis 1
An autosomal recessive congenital ichthyosis that is characterized by lamellar ichthyosis, ectropion, eclabium and hyperkeratosis that has material basis in homozygous or compound heterozygous mutation in the TGM1 gene on chromosome 14q11.2.
Identifier: DOID:0060656
Synonyms: ARCI1; AUTOSOMAL RECESSIVE CONGENITAL ICHTHYOSIS TYPE 1; bathing suit ichthyosis; collodion baby syndrome; collodion baby syndromes; collodion fetus
Parent terms: is a autosomal recessive congenital ichthyosis
